Organism: Danio rerio
Source: ZFIN single-gene phenotypes, by affected structure or process
Aspect: biological process

Genes whose perturbation gives this phenotype (1):
- zic2a (zic family member 2 (odd-paired homolog, Drosophila), a): (disrupted) AB + MO3-zic2a ZDB-PUB-091101-13

Phenotype: negative regulation of DNA-templated transcription
Any process that stops, prevents, or reduces the frequency, rate or extent of cellular DNA-templated transcription.
Identifier: GO:0045892
Synonyms: down regulation of transcription, DNA-dependent; down-regulation of transcription, DNA-dependent; downregulation of transcription, DNA-dependent; negative regulation of cellular transcription, DNA-dependent; negative regulation of transcription, DNA-dependent; negative regulation of transcription, DNA-templated
Parent terms: is a regulation of DNA-templated transcription; is a negative regulation of RNA biosynthetic process
Regulates: negatively regulates DNA-templated transcription
